Gene set: GOBP_PROTEIN_LOCALIZATION_TO_PHAGOCYTIC_VESICLE
Species: Mus musculus
Database: MSigDB 2026.2.Mm, GO biological process
Description: protein localization to phagocytic vesicle
Exact source: GO:1905161

Members (6):
- Ap3b1 (adaptor-related protein complex 3, beta 1 subunit)
- Rab34 (RAB34, member RAS oncogene family)
- Syt11 (synaptotagmin XI)
- Tax1bp1 (Tax1 (human T cell leukemia virus type I) binding protein 1)
- Trim32 (tripartite motif-containing 32)
- Zdhhc5 (zinc finger, DHHC domain containing 5)
